Relations of Homo sapiens CTNNAL1 in curated interaction databases, through Pathway Commons

CTNNAL1 interacts with ADRA1D (IntAct) [PMID 21115837, 26617989, 27382054]; AKAP13 (BioGRID/HPRD) [PMID 12270917]; ARHGEF5 (IntAct) [PMID 21115837]; BRME1 (IntAct/BioGRID) [PMID 25416956]; C11orf52 (BioGRID) [PMID 34079125]; CALU (IntAct/BioGRID) [PMID 21988832]; CASK (IntAct/BioGRID) [PMID 32707033]; CAV1 (BioGRID) [PMID 34079125]; CBY2 (IntAct/BioGRID) [PMID 25416956, 28514442, 33961781]; CDC42 (BioGRID) [PMID 31871319]; CEP128 (IntAct/BioGRID) [PMID 26638075]; CFTR (IntAct) [PMID 36012204]; DHX9 (BioGRID) [PMID 35271311]; DMD (IntAct/BioGRID) [PMID 21115837, 25416956, 28514442, 32296183, 33961781]; DTNA (IntAct) [PMID 21115837]; DTNB (IntAct) [PMID 21115837]; EVI2A (BioGRID) [PMID 33961781]; EZR (BioGRID) [PMID 34079125]; FGFR1 (IntAct/BioGRID) [PMID 35384245]; FGFR4 (IntAct/BioGRID) [PMID 35384245]; FLOT1 (BioGRID) [PMID 34079125]; GJA1 (BioGRID) [PMID 34079125]; HSCB (IntAct) [PMID 24606901]; IFT20 (BioGRID) [PMID 33961781]; ILK (BioGRID) [PMID 35154481].
CTNNAL1 interacts with INSYN1 (BioGRID) [PMID 33961781]; KCNA4 (BioGRID) [PMID 33961781]; KLF5 (BioGRID) [PMID 35154481]; LRFN4 (IntAct) [PMID 22677168]; LY6D (BioGRID) [PMID 33961781]; LYN (BioGRID) [PMID 34079125]; MARCKS (BioGRID) [PMID 34079125]; MTERF1 (IntAct) [PMID 20195357]; NEK1 (BIND/IntAct/BioGRID/HPRD) [PMID 14690447]; NR3C1 (BioGRID) [PMID 31182584]; NRAS (IntAct/BioGRID) [PMID 30194290]; PCGF2 (IntAct/BioGRID) [PMID 21988832]; PLCB2 (IntAct) [PMID 21115837]; PLEKHA2 (BioGRID) [PMID 33961781]; PPFIA1 (IntAct) [PMID 21115837]; RAC1 (BioGRID) [PMID 31871319]; RAC2 (BioGRID) [PMID 31871319]; RAC3 (BioGRID) [PMID 31871319]; RC3H2 (BioGRID) [PMID 29395067]; RECQL4 (BioGRID) [PMID 29229926]; RHOG (BioGRID) [PMID 31871319]; RHPN1 (IntAct/BioGRID) [PMID 28514442, 33961781]; RNF135 (IntAct/BioGRID) [PMID 25416956, 28514442, 32296183, 33961781]; RNF41 (BioGRID) [PMID 29560723]; RPP25L (BioGRID) [PMID 33961781].
CTNNAL1 interacts with SERTAD3 (IntAct/BioGRID) [PMID 32296183]; SNTA1 (IntAct) [PMID 21115837]; SNTB1 (IntAct) [PMID 21115837]; SNTB2 (IntAct/BioGRID) [PMID 21115837, 33961781]; SNTG1 (BioGRID) [PMID 33961781]; SNTG2 (IntAct/BioGRID) [PMID 28514442, 33961781]; STX7 (BioGRID) [PMID 34079125]; TAGAP (BioGRID) [PMID 33961781]; TNS1 (IntAct/BioGRID) [PMID 27880917]; TNS2 (BioGRID) [PMID 27432908, 28675297]; TNS3 (IntAct/BioGRID) [PMID 27880917]; TRIM25 (BioGRID) [PMID 29117863]; TRIM67 (BioGRID) [PMID 36215168]; TRIM7 (IntAct/BioGRID) [PMID 32296183]; TSC22D4 (IntAct/BioGRID) [PMID 32296183]; USH1C (IntAct/BioGRID) [PMID 25416956]; UTRN (IntAct/BioGRID) [PMID 21115837, 35271311]; ZBED1 (IntAct/BioGRID) [PMID 32296183]; ZFPL1 (BioGRID) [PMID 34079125]; ZGPAT (IntAct/BioGRID) [PMID 24981860].
CTNNAL1 is in a complex with CTNNB1 (CORUM) [PMID 14993280]; DTNA (CORUM) [PMID 22577143].